Organism: Caenorhabditis elegans
Source: Gene Ontology annotations
Aspect: biological process
Evidence codes: IBA biological aspect of ancestor; IEA electronic annotation; IEP expression pattern; IGI genetic interaction; IMP mutant phenotype

Genes annotated directly (22):
- nhr-136 (Nuclear hormone receptor family member nhr-136;Nuclear receptor domain-containing protein): involved in, IEP PMID:20460175; IEA
- nhr-209 (Nuclear hormone receptor family member nhr-209): involved in, IEA
- cep-1 (Transcription factor cep-1): involved in, IMP PMID:11557844
- kgb-1 (GLH-binding kinase 1): involved in, IMP (happens during WBls:0000041) PMID:23352664
- mef-2 (MEF2 transcription factor homolog): involved in, IMP (occurs in ADL) PMID:27487365
- fos-1 (Transcription factor fos-1): involved in, IMP (happens during WBls:0000041) PMID:23352664
- nhr-208 (Nuclear Hormone Receptor family): involved in, IEP PMID:20460175; IEA
- nhr-153 (Nuclear hormone receptor family member nhr-153): involved in, IEP PMID:20460175; IEA
- daf-16 (Forkhead box protein O): involved in, IMP (happens during WBls:0000041) PMID:23352664; IEA
- mtm-3 (Phosphatidylinositol-3,5-bisphosphate 3-phosphatase MTMR3): involved in, IMP PMID:25124690
- nhr-207 (Nuclear receptor): involved in, IEP PMID:20460175; IEA
- mlk-1 (Mitogen-activated protein kinase kinase kinase mlk-1): involved in, IGI with mlk-1, nsy-1 (happens during WBls:0000041; causally upstream of determination of adult lifespan) PMID:23352664; IGI with nsy-1, mlk-1 (happens during WBls:0000041) PMID:23352664; IMP (happens during WBls:0000041) PMID:23352664
- mek-1 (Dual specificity mitogen-activated protein kinase kinase mek-1): involved in, IGI with eat-5 PMID:11013217; IGI with eat-18 PMID:11013217; IGI with gpb-2 PMID:11013217; IMP PMID:11013217; 2 more
- nhr-62 (NR LBD domain-containing protein;Nuclear hormone receptor family member nhr-62): involved in, IMP PMID:23935515
- ipla-2 (Intracellular phospholipase A2): involved in, IEP PMID:24854345
- nhr-206 (Nuclear receptor): involved in, IEP PMID:20460175; IEA
- pcm-1 (Protein-L-isoaspartate O-methyltransferase): involved in, IMP PMID:17187774
- prmt-1 (Protein arginine N-methyltransferase 1): involved in, IMP PMID:21531333
- nsy-1 (Mitogen-activated protein kinase kinase kinase nsy-1;mitogen-activated protein kinase kinase kinase): involved in, IGI with mlk-1, mlk-1 (happens during WBls:0000041) PMID:23352664; IMP (happens during WBls:0000041) PMID:23352664
- cul-1 (Cullin-1): involved in, IMP (happens during WBls:0000041) PMID:23352664
- jun-1 (BZIP domain-containing protein;Transcription factor jun-1): involved in, IGI with fos-1 (happens during WBls:0000041) PMID:23352664; IMP (happens during WBls:0000041) PMID:23352664
- nhr-154 (Nuclear hormone receptor family member nhr-154): involved in, IEP PMID:20460175; IEA

Genes annotated directly: involved in, IBA (7):
F56C9.10, pck-1, pck-2, pck-3, T07F12.4, unc-51, Y105C5A.24

Further genes annotated to more specific terms (31):
- aak-1 (5'-AMP-activated protein kinase catalytic subunit alpha-1)
- aak-2 (5'-AMP-activated protein kinase catalytic subunit alpha-2)
- aakg-1 (CBS domain-containing protein)
- aakg-2 (CBS domain-containing protein)
- aakg-3 (CBS domain-containing protein)
- aakg-4 (CBS domain-containing protein)
- aho-3 (Alpha/beta hydrolase domain-containing protein aho-3)
- atg-5 (Autophagy-related protein 5)
- atg-7 (Ubiquitin-like modifier-activating enzyme ATG7)
- bec-1 (Beclin homolog)
- epg-8 (MRG domain-containing protein)
- F39C12.1 (GATOR2 complex protein MIO zinc-ribbon like domain-containing protein)
- gcn-1 (TOG domain-containing protein)
- gcn-2 (Eukaryotic translation initiation factor 2-alpha kinase gcn-2)
- impt-1 (Protein IMPACT homolog)
- lgg-1 (Protein lgg-1)
- lgg-2 (Protein lgg;Protein lgg-2)
- max-2 (Serine/threonine-protein kinase max-2;non-specific serine/threonine protein kinase)
- mod-1 (Serotonin-gated chloride channel mod-1)
- npp-18 (Nucleoporin SEH1)
- nprl-2 (Nitrogen permease regulator 2)
- nprl-3 (GATOR complex protein NPRL3)
- ola-1 (Obg-like ATPase 1)
- pak-1 (Serine/threonine-protein kinase pak-1)
- pak-2 (Serine/threonine-protein kinase pak-2)
- raga-1 (GTP-binding protein)
- ragc-1 (Ras-related GTP-binding protein C)
- sesn-1 (Sestrin homolog)
- vps-41 (Vacuolar protein sorting-associated protein 41 homolog)
- ZC247.1 (63 kDa sperm flagellar membrane protein)
- zyg-1 (putative serine/threonine-protein kinase zyg-1)

GO term: response to starvation
Any process that results in a change in state or activity of a cell or an organism (in terms of movement, secretion, enzyme production, gene expression, etc.) as a result of a starvation stimulus, deprivation of nourishment.
Identifier: GO:0042594
Parent terms: is a response to stress; is a response to nutrient levels
Child terms with annotated genes: cellular response to starvation (28); behavioral response to starvation (3); response to amino acid starvation (9)
